Organism: Homo sapiens
Source: MSigDB 2026.2.Hs, GO biological process

Members (29):
- ACOT11 (acyl-CoA thioesterase 11)
- APPL2 (adaptor protein, phosphotyrosine interacting with PH domain and leucine zipper 2)
- CHRNA7 (cholinergic receptor nicotinic alpha 7 subunit)
- CIDEA (cell death inducing DFFA like effector a)
- CIRBP (cold inducible RNA binding protein)
- DNAJC3 (DnaJ heat shock protein family (Hsp40) member C3)
- EIF2AK3 (eukaryotic translation initiation factor 2 alpha kinase 3)
- EIF2AK4 (eukaryotic translation initiation factor 2 alpha kinase 4)
- FOXO1 (forkhead box O1)
- GMPR (guanosine monophosphate reductase)
- HSP90AA1 (heat shock protein 90 alpha family class A member 1)
- HSPA2 (heat shock protein family A (Hsp70) member 2)
- HSPD1 (heat shock protein family D (Hsp60) member 1)
- JUND (JunD proto-oncogene, AP-1 transcription factor subunit)
- LRP11 (LDL receptor related protein 11)
- METRNL (meteorin like, glial cell differentiation regulator)
- NFKBIA (NFKB inhibitor alpha)
- PRKAA1 (protein kinase AMP-activated catalytic subunit alpha 1)
- RNF34 (ring finger protein 34)
- SAXO1 (stabilizer of axonemal microtubules 1)
- SCN11A (sodium voltage-gated channel alpha subunit 11)
- SLC25A27 (solute carrier family 25 member 27)
- SLC9A1 (solute carrier family 9 member A1)
- TRPA1 (transient receptor potential cation channel subfamily A member 1)
- TRPM8 (transient receptor potential cation channel subfamily M member 8)
- UCP1 (uncoupling protein 1)
- UCP2 (uncoupling protein 2)
- UCP3 (uncoupling protein 3)
- ZNF516 (zinc finger protein 516)

Gene set: GOBP_RESPONSE_TO_COLD
response to cold
Exact source: GO:0009409
